Set: TG(20:1(11Z)/18:2(9Z,12Z)/20:2n6)
Species: Homo sapiens
Database: Harmonizome dataset HMDB Metabolites of Enzymes
Link: http://www.hmdb.ca/metabolites/HMDB50591
Set type: metabolite
Association: protein-metabolite associations by manual literature curation
Measurement: association by literature curation

Genes (34):
PNPLA3, PNPLA4, DGAT1, APOA5, LIPF, APOA1, APOC3, PNLIP, CPT2, CPT1A, MTTP, MOGAT2, P4HB, CEL, APOE, LIPA, MOGAT1, CPT1B, APOB, CES1, CD36, MGLL, LIPG, DGAT2, LPL,
APOA4, LIPC, PNLIPRP1, PLB1, MOGAT3, PNLIPRP2, SLC27A1, CETP, LIPE
